PMC4918704 F1
Homo sapiens, Enrichr library PFOCR Pathways 2023

Study: PMC4918704
Set type: genes read from a pathway figure of a published paper
Resource: https://pfocr.wikipathways.org/

Genes (17):
CCL12, CCL2, CCL20, CD14, CXCL1, CXCL2, CXCL5, CXCL6, CXCL8, IL6, IRF3, MYD88, TICAM1, TICAM2, TIRAP, TLR4, TNF
